Organism: Homo sapiens
Source: Harmonizome dataset CCLE Cell Line Gene Mutation Profiles
Set type: cell line
Association: gene-cell line associations by mutation of gene in cell line
Measurement: gene mutation by hybrid capture sequencing

Genes (188):
ADAM12, ADAM17, ADAMTS2, ADAMTSL3, ADHFE1, AKAP12, AKAP6, ALPK2, ANAPC5, ARID1A, ASTN1, ATM, ATR, AURKA, AURKC, BICRA, BIRC6, BRIP1, BTK, CARS1, CASP1, CCNA1, CDC42BPA, CDC42BPB, CDC7,
CDK12, CEP43, CHD1, CHL1, CLTCL1, CNTN1, CNTN6, COL3A1, CPAMD8, CREB3L2, CRYBG1, CSMD3, CTNNB1, CUBN, CYP3A4, DDR2, DOCK3, EDNRB, EIF4A1, EPHA6, EPHB1, EPS15, ETV1, FANCA, FGFR3,
FLI1, FMN2, FN1, GLI2, GPHN, GPR141, GPR87, GRAMD1B, GRIA3, GRIN2A, GUCY2C, HAPLN1, HDAC4, HDAC6, HIPK3, HNF1A, IL1R1, IL21R, ILK, INHBA, INSRR, ITGB4, ITGB6, ITPR1, ITPR2,
KCTD14, KIAA1549, KLK3, LRP1B, LRP2, LRRC7, MAFB, MAML2, MAML3, MAP2K6, MAP3K1, MAP3K14, MCM3AP, MCM4, MKRN3, MMP1, MNX1, MSH2, MTCL1, MYO18B, MYO3B, NAV3, NCAM1, NCOA3, NEK9,
NEXMIF, NF2, NFIA, NGF, NIM1K, NLK, NOTCH4, NPAP1, NPM1, NPR1, NR1H2, NRBP1, OBSCN, OLFM4, PASK, PAX3, PDE4DIP, PDGFRA, PDGFRB, PDK1, PEAK1, PEX5L, PGGT1B, PGR, PIK3C2G,
PIK3C3, PKN2, PNCK, PPP3R2, PREX2, PRKCE, PRKCZ, PRKDC, PTEN, PTPN22, PTPRD, PXDN, RARG, RASGRF1, RECQL4, RIMS2, RNASEL, ROR1, ROR2, RPN1, RUNX1T1, SACS, SEMA5B, SEPTIN9, SFPQ,
SIK1, SIX4, SKP2, SLCO4A1, SMARCA4, SP140, SPRY2, STK11, STK25, STK31, STK33, TFRC, TG, TGS1, TLN1, TLR4, TMEM123, TNFRSF12A, TNFRSF13B, TP53, TP53BP1, TP63, TPR, TRIM33, TRIM42,
TRIO, TRPM6, TRPM8, TRPS1, TRRAP, TTBK1, TTN, TYK2, UNC13C, UNC79, XIAP, YWHAQ, ZAP70

Gene list: NCIH2286
disease: small cell lung cancer; adeno- carcinoma; squamous cell carcinoma (Cell Line Ontology, CLO_0008069)
